Breast HMEpC BTO:0002178 HMEpC R2-1
Homo sapiens, Enrichr library ProteomicsDB 2020

Set type: proteins with high abundance in a cell line or tissue by mass spectrometry
Resource: https://www.proteomicsdb.org/

Genes (187):
MAST4, KRT80, CBFA2T2, MRPS17, SLC25A10, HTRA1, PAFAH1B3, ZHX1, KDM6A, TNRC6C, MMP14, SREBF2, KHK, TRIM4, FLRT3, RPL21, DCD, CALML3, TOPAZ1, PRMT6, PHF12, INPP4B, LAMC2, MANSC1, SCAI,
YWHAB, DSP, DMD, PHF21A, CASP14, DTD2, EPB41L5, RPL9P8, IRF6, JAG1, GCLM, TRIM29, MYL6, APPBP2, SREK1IP1, EVI5, RPL6, TCHH, ITGB8, CDH13, GTF2IRD1, ZBTB2, KRT9, FN1, CCNT2,
CYP1B1, SEC14L2, PAM, SNX33, TUBA4A, FCER1G, F3, RPS9, SERPINB5, TPD52L1, BCOR, KRT15, DYNC1I1, STUB1, USP40, TINAGL1, TUBB6, ATP10B, RPS25, FTH1, FAAP100, AHDC1, HSPB1, SENP6, S100A2,
PALLD, TUBB4B, AFAP1L2, CSPP1, SEMA4C, MAML1, WDR54, KRT14, TIMP3, VMA12, ITGB6, EPC1, CPA4, RGL2, TRERF1, KRT17, RPS19, TAX1BP3, RTTN, RPS3A, STARD13, KRT10, PLS3, RPS3, SURF2,
PFN1, COX19, AGAP2, G6PD, PYGL, NDEL1, PLAU, SLC5A6, KRT6B, LXN, GSTZ1, EOGT, MAPKAP1, PDLIM4, LMTK2, DOP1B, SIK2, HMOX2, VMP1, STAP2, ARHGAP39, CD59, DSTN, NDUFB9, PKP1,
RPS10, SULF2, FADS3, PDLIM1, CASZ1, LYST, SEMA3C, KRT5, HSP90AB4P, RPS7, TNRC18, TBX3, PLXNA2, ACTB, COL17A1, LATS1, SYTL2, UFM1, BARD1, FBP2, FBXO11, PSMA2, RPLP0, TRIM33, KRT16,
LAMB3, CHD6, DSC3, OR1M1, TTPAL, CAMLG, FIS1, TYW5, ABAT, ADAT1, ATP5PB, TTC21B, BRCA2, EIF2S3, RPL7A, MIF, KRT75, SNX14, ABCG2, NUTF2, JUP, KRT6A, TPCN1, TNC, RIC1,
LARP6, NEBL, SPRR1B, POLI, CA2, UQCRQ, AJUBA, DSG1, REST, RPL19, LAMA3, OSTC
